GO term: corneocyte desquamation
Species: Homo sapiens
Database: Gene Ontology annotations
Description: The delamination process that results in the shedding of a corneocyte from the surface of the epidermis.
Identifier: GO:0003336
Synonyms: epidermal desquamation
Parent terms: is a delamination; part of corneocyte development
Aspect: biological process
Evidence codes: IEA electronic annotation; IMP mutant phenotype; ISS sequence or structural similarity

Genes annotated directly (2):
- ABCA12 (ATP binding cassette subfamily A member 12): involved in, IMP PMID:19179616; ISS; IEA
- CDSN (corneodesmosin): involved in, IMP PMID:26014679
